Pathway: Diphenoxylate Action Pathway
Species: Mus musculus
Database: SMPDB, Enrichment Map gene sets
Identifier: SMP0000675
Note: members projected from human orthologs

Genes (25):
Adra1a Atp1a1 Atp1a2 Atp1a3 Atp1b1 Atp1b2 Atp1b3 Cacna1a Cacna2d2 Cacnb1 Chrna4 Chrnb2 Drd1 Grin1 Grin2a Htr1a Kcnd2 Oprm1 Pcsk2 Pomc Scn10a Scn1b Slc6a2 Slc6a3 Slc6a4
